# P-body (GO:0000932)

Organism: Caenorhabditis elegans
Source: WormEnrichr library GO Cellular Component AutoRIF
Set type: genes linked to the term through PubMed papers that mention both

Genes (30):
- let-60 (Ras protein let-60)
- msp-152 (Major sperm protein 152)
- ife-2 (Eukaryotic translation initiation factor 4E-2)
- pry-1 (Axin-like protein pry-1)
- alg-1 (Protein argonaute-1)
- hbl-1 (C2H2-type domain-containing protein;Hunchback-like protein)
- egl-27 (Egg-laying defective protein 27;GATA-type domain-containing protein)
- puf-5 (Pumilio domain-containing protein 5)
- lin-22 (Helix-loop-helix protein lin-22)
- vang-1 (Vang-like protein)
- ceh-18 (Homeobox protein ceh-18;POU domain protein)
- lin-32 (Protein lin-32)
- let-711 (CCR4-NOT transcription complex subunit let-711)
- patr-1 (Protein PAT1 homolog 1)
- ceh-13 (Homeobox protein ceh-13)
- unc-6 (Netrin unc-6)
- nhl-2 (B box-type domain-containing protein)
- dsh-1 (DiSHevelled related)
- puf-7 (Pumilio domain-containing protein 7)
- cog-1 (Homeobox domain-containing protein)
- ain-1 (ALG-1 INteracting protein)
- cgh-1 (ATP-dependent RNA helicase cgh-1)
- mab-5 (Homeobox protein mab-5)
- egl-20 (Protein Wnt)
- egl-5 (Homeobox protein egl-5)
- prkl-1 (LIM zinc-binding domain-containing protein)
- rme-2 (EGF-like domain-containing protein)
- edc-3 (DFDF domain-containing protein)
- lin-39 (Homeobox protein lin-39)
- bar-1 (Beta-catenin/armadillo-related protein 1)
